Organism: Escherichia coli K-12
Source: Gene Ontology annotations
Aspect: biological process
Evidence codes: EXP inferred from experiment; IDA direct assay; IEA electronic annotation

Genes annotated directly (1):
- rdgB (dITP/XTP pyrophosphatase): acts upstream of or within, IDA PMID:12297000; EXP PMID:19943897 | involved in, IEA

Further genes annotated to more specific terms (1):
mazG

GO term: nucleoside triphosphate catabolic process
The chemical reactions and pathways resulting in the breakdown of a nucleoside triphosphate, a compound consisting of a nucleobase linked to a deoxyribose or ribose sugar esterified with triphosphate on the sugar.
Identifier: GO:0009143
Synonyms: nucleoside triphosphate breakdown; nucleoside triphosphate catabolism; nucleoside triphosphate degradation
Parent terms: is a catabolic process; is a nucleoside triphosphate metabolic process
Child terms with annotated genes: UTP catabolic process (1)
